Relations of Homo sapiens SYTL2 in curated interaction databases, through Pathway Commons

SYTL2 interacts with ANXA2 (IntAct/BioGRID) [PMID 30021884]; FBXO25 (BioGRID) [PMID 23940030]; HNRNPA1 (BioGRID) [PMID 17643375]; LNX1 (IntAct/BioGRID) [PMID 32296183]; MLPH (IntAct) [PMID 18940603]; MORN4 (IntAct/BioGRID) [PMID 32296183]; MTERF1 (IntAct/BioGRID) [PMID 20195357]; NCOA1 (BioGRID) [PMID 16051665]; PPP1CA (BIND/IntAct/BioGRID) [PMID 15231748, 19389623]; RAB27A (BioGRID) [PMID 11773082, 11980908, 12590134, 33961781]; RAB27B (IntAct/BioGRID) [PMID 11980908, 28514442, 33961781]; RAN (BioGRID) [PMID 35831314]; RPAP1 (BioGRID) [PMID 17643375]; SEPTIN9 (BioGRID) [PMID 35831314]; SYTL5 (IntAct) [PMID 12051743]; YIF1A (IntAct/BioGRID) [PMID 32296183].